Relations of Homo sapiens USP53 in curated interaction databases, through Pathway Commons

USP53 interacts with ACACA (BioGRID) [PMID 35654790]; ACACB (BioGRID) [PMID 35654790]; ACE2 (BioGRID) [PMID 37499664]; ACIN1 (BioGRID) [PMID 35654790]; AHSA1 (BioGRID) [PMID 35654790]; ALDH18A1 (BioGRID) [PMID 35654790]; ALKBH5 (BioGRID) [PMID 36239338]; ANKRD17 (BioGRID) [PMID 35654790]; ANXA2P2 (IntAct) [PMID 19615732]; AP3D1 (BioGRID) [PMID 35654790]; ARG1 (IntAct/BioGRID) [PMID 19615732]; ATP2A2 (BioGRID) [PMID 35654790]; ATP5PO (BioGRID) [PMID 19615732]; AZGP1 (IntAct/BioGRID) [PMID 19615732]; BAZ1B (BioGRID) [PMID 35654790]; BICD1 (BioGRID) [PMID 28718761]; BICD2 (BioGRID) [PMID 28718761]; BLMH (IntAct/BioGRID) [PMID 19615732]; CAMK2A (BioGRID) [PMID 35654790]; CASP14 (IntAct/BioGRID) [PMID 19615732]; CAT (IntAct/BioGRID) [PMID 19615732]; CHAMP1 (BioGRID) [PMID 35654790]; COP1 (BioGRID) [PMID 37689310]; COPB1 (BioGRID) [PMID 35654790]; CPNE7 (IntAct/BioGRID) [PMID 19615732].
USP53 interacts with CREG2 (BioGRID) [PMID 35654790]; CRK (IntAct/BioGRID) [PMID 26871637, 27107012, 32296183]; CRKL (IntAct/BioGRID) [PMID 32296183]; CSTA (IntAct/BioGRID) [PMID 19615732]; CTNNB1 (BioGRID) [PMID 30323974]; CTSH (BioGRID) [PMID 35654790]; CYCS (BioGRID) [PMID 35654790]; DAB1 (IntAct/BioGRID) [PMID 25416956]; DDB2 (BioGRID) [PMID 23159851]; DDX18 (BioGRID) [PMID 35654790]; DDX24 (BioGRID) [PMID 35654790]; DDX3Y (BioGRID) [PMID 35654790]; DDX42 (BioGRID) [PMID 35654790]; DDX46 (BioGRID) [PMID 35654790]; DNM1 (BioGRID) [PMID 35654790]; DNTTIP2 (BioGRID) [PMID 35654790]; DSG1 (IntAct/BioGRID) [PMID 19615732]; DYNC1H1 (BioGRID) [PMID 35654790]; EIF2AK2 (BioGRID) [PMID 35654790]; ELOA (BioGRID) [PMID 35654790]; EPPK1 (BioGRID) [PMID 35654790]; EPRS1 (BioGRID) [PMID 35654790]; EXOSC10 (BioGRID) [PMID 35654790]; EZH2 (BioGRID) [PMID 29669287]; FBL (BioGRID) [PMID 35654790].
USP53 interacts with FBXO31 (BioGRID) [PMID 33664230]; FKBP5 (BioGRID) [PMID 32511815]; FLNC (IntAct/BioGRID) [PMID 19615732]; FTSJ3 (BioGRID) [PMID 35654790]; GNL2 (BioGRID) [PMID 35654790]; GOT2 (BioGRID) [PMID 35654790]; GPATCH4 (BioGRID) [PMID 35654790]; GRB2 (IntAct/BioGRID) [PMID 20936779]; GTF2F2 (BioGRID) [PMID 35654790]; GTPBP4 (BioGRID) [PMID 35654790]; HCFC1 (IntAct/BioGRID) [PMID 19615732]; HELLS (BioGRID) [PMID 35654790]; HELZ (BioGRID) [PMID 35654790]; HNRNPA1 (BioGRID) [PMID 35654790]; HNRNPL (BioGRID) [PMID 28611215]; HP1BP3 (BioGRID) [PMID 35654790]; HRAS (BioGRID) [PMID 30639242]; IFNLR1 (BioGRID) [PMID 36379255]; IMP3 (BioGRID) [PMID 35654790]; IREB2 (IntAct/BioGRID) [PMID 21988832]; KDELR1 (BioGRID) [PMID 35654790]; KRT18 (BioGRID) [PMID 35654790]; KRT77 (IntAct/BioGRID) [PMID 19615732]; KRT8 (BioGRID) [PMID 35654790]; MCCC1 (BioGRID) [PMID 35654790].
USP53 interacts with MCM4 (BioGRID) [PMID 35654790]; MCM7 (BioGRID) [PMID 35654790]; MKI67 (BioGRID) [PMID 35654790]; MSH6 (BioGRID) [PMID 35654790]; MTHFD1 (BioGRID) [PMID 35654790]; NECTIN2 (IntAct/BioGRID) [PMID 21988832]; NINL (BioGRID) [PMID 28718761]; NOC2L (BioGRID) [PMID 35654790]; NOP14 (BioGRID) [PMID 35654790]; NOP56 (BioGRID) [PMID 35654790]; NOTCH2 (BioGRID) [PMID 35654790]; NUP214 (BioGRID) [PMID 35654790]; NUP98 (BioGRID) [PMID 35654790]; PC (BioGRID) [PMID 35654790]; PCCA (BioGRID) [PMID 35654790]; PCGF6 (BioGRID) [PMID 35654790]; PDCD6IP (BioGRID) [PMID 35654790]; PHB1 (BioGRID) [PMID 35654790]; PIP (BioGRID) [PMID 33961781]; PKP3 (BioGRID) [PMID 35654790]; PLEC (BioGRID) [PMID 35654790]; PPP2R1B (IntAct/BioGRID) [PMID 19615732]; PRPF31 (BioGRID) [PMID 35654790]; PSMA6 (IntAct/BioGRID) [PMID 19615732]; PYGB (BioGRID) [PMID 35654790].
USP53 interacts with RAB3D (BioGRID) [PMID 35654790]; RAD50 (IntAct/BioGRID) [PMID 19615732]; RBM28 (BioGRID) [PMID 35654790]; RFC1 (BioGRID) [PMID 35654790]; RPL23 (BioGRID) [PMID 35654790]; RPL26 (IntAct/BioGRID) [PMID 19615732]; RPL5 (BioGRID) [PMID 35654790]; RPS15A (BioGRID) [PMID 35654790]; RPS6 (BioGRID) [PMID 35654790]; SAMD4B (IntAct/BioGRID) [PMID 32296183]; SCCPDH (BioGRID) [PMID 35654790]; SFN (IntAct/BioGRID) [PMID 36931259]; SLC25A3 (BioGRID) [PMID 35654790]; SLTM (BioGRID) [PMID 35654790]; SPTBN2 (BioGRID) [PMID 35654790]; SUGP2 (BioGRID) [PMID 35654790]; SYN2 (BioGRID) [PMID 35654790]; SYNGAP1 (BioGRID) [PMID 35654790]; TCHP (BioGRID) [PMID 35654790]; TCP1 (BioGRID) [PMID 35654790]; TGM3 (IntAct/BioGRID) [PMID 19615732]; TJP2 (BioGRID) [PMID 34079125]; TMOD2 (BioGRID) [PMID 35654790]; TNRC6A (BioGRID) [PMID 35654790]; TRAF2 (IntAct/BioGRID/HPRD) [PMID 16189514].
USP53 interacts with TRIM25 (BioGRID) [PMID 29117863, 35654790]; TRIP12 (BioGRID) [PMID 35654790]; TUFM (BioGRID) [PMID 35654790]; U2SURP (BioGRID) [PMID 35654790]; UBC (BioGRID) [PMID 29576527]; XAB2 (BioGRID) [PMID 35654790]; XRCC5 (BioGRID) [PMID 35654790]; YAE1 (IntAct/BioGRID) [PMID 19615732]; YWHAG (IntAct/BioGRID) [PMID 36931259]; YWHAH (IntAct/BioGRID) [PMID 36931259]; ZEB1 (BioGRID) [PMID 29119051]; ZNF281 (BioGRID) [PMID 35654790].